protein phosphorylation increased WBPhenotype:0001350
Caenorhabditis elegans, WormEnrichr library Phenotypes WormBase 2018

Set type: genes associated with a phenotype

Genes (45):
- inx-14 (Innexin-14)
- ifg-1 (MIF4G domain-containing protein)
- chn-1 (E3 ubiquitin-protein ligase CHIP)
- kin-2 (cAMP-dependent protein kinase regulatory subunit)
- xbp-1 (X-box-binding protein 1)
- 21ur-14359 (ncRNA)
- haf-1 (HAlF transporter (PGP related))
- isp-1 (Cytochrome b-c1 complex subunit Rieske, mitochondrial)
- eef-2 (Elongation factor 2)
- eif-1.A (Eukaryotic translation initiation factor 4C)
- 21ur-13624 (ncRNA)
- eef-1A.1 (Elongation factor 1-alpha)
- vav-1 (Protein vav;Protein vav-1)
- atfs-1 (Stress activated transcription factor atfs-1)
- dab-1 (PID domain-containing protein)
- goa-1 (Guanine nucleotide-binding protein G(o) subunit alpha)
- met-2 (Histone-lysine N-methyltransferase met-2)
- sod-5 (Superoxide dismutase)
- C30H6.9 (Altered inheritance of mitochondria protein 36, mitochondrial)
- eef-1G (putative elongation factor 1-gamma)
- let-92 (Serine/threonine-protein phosphatase 2A catalytic subunit)
- eef-1A.2 (Elongation factor 1-alpha)
- ptc-1 (Protein patched homolog 1;SSD domain-containing protein)
- vhp-1 (Tyrosine-protein phosphatase vhp-1;protein-tyrosine-phosphatase)
- gsp-1 (Serine/threonine-protein phosphatase PP1-alpha)
- eef-1B.1 (putative elongation factor 1-beta/1-delta 1)
- inx-22 (Innexin)
- sqrd-1 (FAD/NAD(P)-binding domain-containing protein;Pyr_redox_2 domain-containing protein;Sulfide:quinone oxidoreductase, mitochondrial)
- 21ur-11223 (ncRNA)
- F21H12.3 (uncharacterized protein)
- Y47G6A.25 (uncharacterized protein)
- daf-2 (Insulin-like receptor subunit beta;Protein kinase domain-containing protein;receptor protein-tyrosine kinase)
- vab-1 (Ephrin receptor 1)
- eif-1 (SUI1 domain-containing protein)
- pigb-1 (Mannosyltransferase)
- ptc-2 (pseudo)
- hif-1 (Hypoxia-inducible factor 1;PAS domain-containing protein)
- akt-1 (Serine/threonine-protein kinase akt-1)
- clk-1 (NADPH-dependent 3-demethoxyubiquinone 3-hydroxylase, mitochondrial)
- 21ur-14235 (ncRNA)
- pkc-1 (Protein kinase C;Protein kinase C-like 1B)
- sod-1 (Superoxide dismutase)
- gpb-1 (Guanine nucleotide-binding protein subunit beta-1;WD_REPEATS_REGION domain-containing protein)
- prmt-1 (Protein arginine N-methyltransferase 1)
- stam-1 (Signal transducing adapter molecule 1)
